Organism: Mus musculus
Source: Mouse Genome Informatics, Mammalian Phenotype annotations of single-gene genotypes

Genes whose perturbation gives this phenotype (33):
- Ank1 (ankyrin 1, erythroid): Ank1<tm1Vso>/Ank1<tm1Vso> PMID:25354526
- Ar (androgen receptor): Ar<tm4(AR)Dmr>/Y PMID:16981011
- Atp2b1 (ATPase, Ca++ transporting, plasma membrane 1): Atp2b1<Tg(Thy1-CHMP2B*)1Rene>/Atp2b1<+> PMID:27329763; Atp2b1<Tg(Thy1-CHMP2B*)1Rene>/Atp2b1<Tg(Thy1-CHMP2B*)1Rene> PMID:27329763
- Cacna1a (calcium channel, voltage-dependent, P/Q type, alpha 1A subunit): Cacna1a<tg-rol>/Cacna1a<tg-rol> PMID:18653245; Cacna1a<tg>/Cacna1a<tg> PMID:22850483
- Cacna1c (calcium channel, voltage-dependent, L type, alpha 1C subunit): Cacna1c<tm1.1Wac>/Cacna1c<tm1.1Wac> PMID:24218620
- Cacna1s (calcium channel, voltage-dependent, L type, alpha 1S subunit): Cacna1s<tm1.1Arte>/Cacna1s<tm1.1Arte> PMID:26965373
- Cacna2d1 (calcium channel, voltage-dependent, alpha2/delta subunit 1): Cacna2d1<tm1Aschw>/Cacna2d1<tm1Aschw> PMID:19429829
- Cacng1 (calcium channel, voltage-dependent, gamma subunit 1): Cacng1<tm1Vfz>/Cacng1<tm1Vfz> PMID:10799530; Cacng1<tm1Rgg>/Cacng1<tm1Rgg> PMID:11495636; Cacng1<tm1Rgg>/Cacng1<+> PMID:11495636
- Casq1 (calsequestrin 1): Casq1<Gt(OST82566)Lex>/Casq1<Gt(OST82566)Lex> PMID:17627988
- Chn1 (chimerin 1): Chn1<Gt714Lex>/Chn1<Gt714Lex> PMID:17785183
- Clcn1 (chloride channel, voltage-sensitive 1): Clcn1<adr-mto>/Clcn1<adr-mto> PMID:7097320; Clcn1<adr>/Clcn1<adr> PMID:2453798
- Dmd (dystrophin, muscular dystrophy): Dmd<mdx>/Dmd<mdx> PMID:2250175; Dmd<mdx>/Y PMID:2250175
- Dnm2 (dynamin 2): Dnm2<tm2.1Ics>/Dnm2<+> PMID:32129442
- Dst (dystonin): Dst<Gt(E182H05)Wrst>/Dst<Gt(E182H05)Wrst> PMID:25195653
- Entpd1 (ectonucleoside triphosphate diphosphohydrolase 1): Entpd1<tm1Djp>/Entpd1<tm1Djp> PMID:17565006
- Esr2 (estrogen receptor 2 (beta)): Esr2<tm1Unc>/Esr2<tm1Unc> PMID:11799247
- Fbn2 (fibrillin 2): Fbn2<mz>/Fbn2<mz> PMID:20161761
- Gyg1 (glycogenin 1): Gyg1<tm1a(KOMP)Wtsi>/Gyg1<tm1a(KOMP)Wtsi> PMID:28683291
- Hspg2 (perlecan (heparan sulfate proteoglycan 2)): Hspg2<tm1.1Soni>/Hspg2<tm1.1Soni> PMID:18647752
- Kcnh2 (potassium voltage-gated channel, subfamily H (eag-related), member 2): Kcnh2<tm1.1Hjd>/Kcnh2<tm1.1Hjd> PMID:18948620
- Musk (muscle, skeletal, receptor tyrosine kinase): Musk<tm1.1Vwi>/Musk<tm2Vwi> PMID:18718936
- Neb (nebulin): Neb<tm2.1Chen>/Neb<tm2.1Chen> PMID:24046450
- Orm1 (orosomucoid 1): Orm1<tm1Smoc>/Orm1<tm1Smoc> PMID:26740279
- Pcdha9 (protocadherin alpha 9): Pcdha9<em1Zhxu>/Pcdha9<em1Zhxu> PMID:38467605
- Ryr1 (ryanodine receptor 1, skeletal muscle): Ryr1<tm1.1Msnr>/Ryr1<tm1.1Msnr> PMID:21289290
- Scamp5 (secretory carrier membrane protein 5): Scamp5<tm1Smoc>/Scamp5<tm1Smoc> PMID:32020363
- Scn4a (sodium channel, voltage-gated, type IV, alpha): Scn4a<m1Aaa>/Scn4a<+> PMID:25348630
- Scyl1 (SCY1-like 1 (S. cerevisiae)): Scyl1<mdf>/Scyl1<mdf> PMID:7595654
- Stac3 (SH3 and cysteine rich domain 3): Stac3<tm1a(KOMP)Wtsi>/Stac3<tm1a(KOMP)Wtsi> PMID:23818578
- Synm (synemin, intermediate filament protein): Synm<tm1.1Ics>/Synm<tm1.1Ics> PMID:25179606
- Trdn (triadin): Trdn<tm1.2Isma>/Trdn<tm1.2Isma> PMID:19843516
- uns (unsteady): uns/uns
- Zfp106 (zinc finger protein 106): Zfp106<tm1a(KOMP)Wtsi>/Zfp106<tm1a(KOMP)Wtsi> PMID:26604141

Phenotype: abnormal muscle electrophysiology
any functional anomaly of the musculature as it relates to electrical phenomena
Identifier: MP:0004145
Synonyms: abnormal muscle electrical activity
Parent terms: is a abnormal muscle physiology
